# MP_INCREASED_COMPACT_BONE_VOLUME

Organism: Mus musculus
Source: MSigDB 2026.2.Mm, Mammalian Phenotype Ontology

greater than normal amount of space occupied by compact bone tissue in the skeleton

Members (10):
F2r, Fgfr3, Galnt3, Gata1, Gsk3b, Lgals3, Npffr2, Sost, Stat1, Thra

Exact source: MP:0010964
